DYRK1B (dual specificity tyrosine phosphorylation regulated kinase 1B)
Homo sapiens, KEA3, STRING library

Content: functional partners from STRING

Associated proteins (1001):
A1BG-AS1, AAK1, ABCB7, ABCD3, ABCG2, ABTB1, ACAP3, ACTA1, ACTA2, ACTB, ACTBL2, ACTC1, ACTG1, ACTG2, ACTL10, ACTL7A, ACTL7B, ACTL8, ACTL9, ACTMAP, ACTN1, ACTN2, ACTN3, ACTN4, ACTR10,
ACTR1A, ACTR1B, ACTRT1, ACTRT2, ACTRT3, ADAP1, ADAR, ADCK2, ADPGK, AGL, AHI1, AHNAK2, AIDA, AKAP11, AKT1, AKT2, AKT3, ALAS1, ALAS2, ALK, AMBRA1, AMD1, ANK1, ANK2, ANK3,
ANKAR, ANKDD1A, ANKDD1B, ANKEF1, ANKLE1, ANKRD27, ANKRD44, ANKRD53, ANKRD60, ANKRD61, ANKRD65, ANXA1, ANXA10, ANXA11, ANXA13, ANXA2, ANXA3, ANXA4, ANXA5, ANXA6, ANXA7, ANXA8, ANXA8L1, ANXA9, APP,
AR, ARAF, ARF1, ARF3, ARF4, ARF5, ARF6, ARFGEF1, ARFGEF2, ARHGAP19, ARHGAP29, ARHGAP45, ARL11, ARL14, ARL15, ARL17A, ARL17B, ARL4A, ARL4C, ARL4D, ARL5A, ARL5B, ARL5C, ARL6, ARL6IP4,
ARL8A, ARL9, ASB7, ATAD2, ATAD2B, ATF1, ATG4D, ATP11B, ATP13A1, ATP13A4, AXIN1, AXIN2, AXL, BAG6, BAZ2A, BBOX1, BCKDK, BCL2L1, BMP2K, BOLL, BRAF, BRSK1, BRSK2, BTRC, C10orf71,
C11orf40, C19orf47, C1QTNF4, CAMKK1, CAND1, CAND2, CAPN15, CASP3, CASP9, CCDC85B, CCNA2, CCND1, CCND2, CCND3, CCNE1, CCNL2, CCNP, CCNT1, CDC14A, CDC14B, CDC37, CDC37L1, CDC42, CDC42BPB, CDK16,
CDK19, CDK8, CDKL2, CDKN1A, CDKN1B, CDKN2A, CDKN3, CEACAM21, CEACAM4, CELA3B, CEND1, CENPE, CENPL, CEP15, CFAP410, CFAP52, CHD8, CHEK2, CHN1, CHN2, CHRNA10, CHRNA2, CHRNA3, CHRNA4, CHRNA5,
CHRNA6, CHRNB2, CHRNB4, CHTOP, CHUK, CIC, CILK1, CIRBP, CLK1, CLK2, CLK3, CLK4, CNBD2, CNOT1, CNOT3, CNOT7, CNOT8, COQ8A, COQ8B, CP, CPA1, CPA2, CPA3, CPA4, CPA5,
CPB1, CPB2, CPLANE2, CREB1, CREBBP, CRTC1, CSK, CSNK1A1, CSNK1D, CSNK1E, CSNK1G2, CSNK1G3, CSNK2B, CSTF2, CSTF2T, CTBP1, CTBP2, CTNNB1, CTSL, CUL1, CUL3, CUL4A, CUL9, CYTH1, CYTH3,
DAXX, DAZL, DCAF1, DCAF10, DCAF11, DCAF7, DDB1, DDB2, DDX3X, DGKE, DGKQ, DIRAS1, DMAC2, DMPK, DMTN, DNAJC6, DOP1B, DSCAM, DUSP1, DUSP10, DUSP12, DUSP13B, DUSP14, DUSP15, DUSP16,
DUSP18, DUSP19, DUSP2, DUSP21, DUSP22, DUSP23, DUSP26, DUSP28, DUSP29, DUSP3, DUSP4, DUSP5, DUSP6, DUSP7, DUSP8, DUSP9, DYRK2, DYRK3, DYRK4, E2F4, E2F6, E2F7, E2F8, EDN1, EEF1G,
EEF2, EFL1, EFTUD2, EGFR, EGLN2, EHBP1, EHBP1L1, EIF3H, EIF4B, EIF4G1, EIF4G2, EIF4G3, EIF4H, ELOA, ELP3, EN2, ENAH, EP300, EP400, EP400P1, EPHB1, EPM2A, ERBB2, ERN1, ERN2,
ETS2, FADD, FAM117B, FAM53C, FAM76A, FAM76B, FAS, FBXL13, FBXL19, FBXL3, FBXO4, FBXO42, FBXO8, FBXW11, FBXW7, FBXW8, FCMR, FER, FGA, FGG, FGGY, FHL2, FKBP8, FLNA, FLT1,
FLT3, FMN1, FOXG1, FOXK1, FOXM1, FOXO1, FOXO3, FOXO4, FREM3, FRY, FRYL, FZR1, G6PC1, GAK, GAPDH, GAPVD1, GAS7, GBE1, GFM1, GGA3, GGNBP2, GK, GK2, GK5, GLCCI1,
GLI1, GLI2, GLI3, GLI4, GLIS2, GMIP, GPR83, GPRIN3, GRID2IP, GRIN2B, GRWD1, GSK3A, GSK3B, GUCY1B1, GYS1, GYS2, HACE1, HASPIN, HAX1, HDAC5, HEMK2, HERC3, HERC6, HIP1, HIP1R,
HIPK2, HIPK3, HNF1A, HNRNPA0, HNRNPA1, HNRNPA1L2, HNRNPA2B1, HNRNPA3, HNRNPAB, HNRNPC, HNRNPCL1, HNRNPCL2, HNRNPD, HNRNPDL, HNRNPM, HRAS, HSF1, HSF2, HSF4, HSFX1, HSFX2, HSP90AA1, ICE1, IGBP1, IGF1R,
IGSF5, IKBKB, IL15RA, INO80, INPP5D, INPPL1, INSR, IP6K1, IP6K2, IP6K3, IPMK, IQGAP2, IQSEC2, IRAK1, ITPKB, ITPKC, ITSN1, ITSN2, JAG2, JAZF1, JMJD6, JUN, KAT8, KATNA1, KATNAL1,
KATNAL2, KATNIP, KCNA1, KIT, KLHDC1, KLHDC10, KLHDC2, KLHDC9, KLHL6, KLHL7, KMT5B, KPNB1, KRAS, KSR2, LATS1, LATS2, LDOC1, LEF1, LEKR1, LEMD3, LIMK1, LIN37, LIN52, LIN54, LIN9,
LRRK2, LTBP4, LZTS2, MAF1, MAOA, MAP2K3, MAP3K1, MAP3K10, MAP3K14, MAP3K19, MAP3K2, MAP3K3, MAP3K5, MAPK1, MAPK11, MAPK12, MAPK13, MAPK14, MAPK15, MAPK3, MAPK6, MAPK7, MAPKAPK5, MAPT, MARK1,
MARK2, MARK3, MAST1, MBP, MCM5, MDM2, MED30, MEF2A, MEF2B, MEF2C, MEF2D, MEGF8, MEI1, MELK, MERTK, MIB2, MISP, MOGS, MON2, MPZL1, MST1, MT-CYB, MTOR, MYBL2, MYC,
MYEF2, MYO9A, MYO9B, MYOG, NCAPH2, NCCRP1, NCOR1, NCOR2, NEDD4, NEDD4L, NEDD8, NEK2, NFAT5, NFATC1, NFKBIB, NKX3-1, NME7, NOP9, NOTCH1, NRAS, NUAK1, NUMBL, NUP107, NUP37, NUTM1,
ODR4, OR13A1, OTUD4, PAAF1, PAIP1, PAK1, PASK, PCBD1, PCBD2, PCGF6, PCSK9, PDCD6IP, PDGFRB, PDK1, PDK2, PDK3, PDK4, PDXK, PGK1, PGK2, PHAX, PHKB, PI4KB, PIAS1, PIAS2,
PIAS3, PIDD1, PIGP, PIGY, PIK3C2G, PIK3CG, PIM1, PIM2, PIM3, PIP4K2C, PKMYT1, PKNOX1, PLEC, PLEKHF1, PLK1, PLK2, PLK3, PLK4, PLK5, PLPP4, PLRG1, PNPLA6, PNPLA7, POFUT2, POGZ,
POLR3D, PORCN, POTEB2, POTEC, POTED, POTEE, POTEF, POTEG, POTEH, POTEI, POTEJ, POTEM, POU4F1, POU4F2, POU4F3, PPM1G, PPM1K, PPP1CA, PPP1CB, PPP1CC, PPP1R12C, PPP1R3F, PPP2CA, PPP2CB, PPP2R5B,
PPP3CA, PPP3CB, PPP3CC, PPP4C, PPP5C, PPP5D1P, PPP6C, PPP6R1, PPP6R2, PPP6R3, PRICKLE3, PRKAA1, PRKAB1, PRKAB2, PRKACA, PRKACB, PRKACG, PRKAG1, PRKAG2, PRKAG3, PRKAR1A, PRKAR1B, PRKAR2A, PRKAR2B, PRKX,
PRMT2, PRMT5, PRPF6, PRPF8, PRRG2, PSD4, PSMC1, PSMC2, PSMC4, PSMC5, PTEN, PTGES3, PTK7, PTPDC1, PTPN1, PTPN11, PTPN12, PTPN18, PTPN2, PTPN20, PTPN22, PTPN23, PTPN5, PTPN7, PTPRG,
PTPRR, PTPRZ1, PUM1, PUM2, PXDN, PXDNL, RAB11B, RAB39A, RAB39B, RAB4B, RABEPK, RABGEF1, RAC1, RAC2, RAC3, RAD54L2, RAF1, RALY, RALYL, RANBP9, RAP1A, RAP1B, RAPGEF1, RAVER1, RB1,
RBBP4, RBBP7, RBL1, RBL2, RBM15, RBM15B, RBM23, RBM25, RBM3, RBM34, RBM39, RCAN1, RCAN2, RCAN3, RD3, REM1, REST, RFNG, RGS13, RGS18, RHEB, RHOA, RHOB, RHOBTB1, RHOBTB2,
RHOC, RHOT2, RHPN1, RHPN2, RIPK4, RIT1, RNASEL, RND3, RNF121, RNF169, RNF4, ROCK1, RPL28, RPL35, RPS25, RPS26, RPS29, RPS6KA4, RPS6KB1, RPS6KB2, RPTOR, RRAS, RRAS2, RRM2B, RTEL1,
RTL5, RUFY2, S100A6, SAC3D1, SATL1, SCAF1, SCAF8, SDR42E1, SENP1, SENP2, SENP3, SENP5, SEPTIN12, SEPTIN7, SEPTIN8, SEPTIN9, SERTAD1, SERTAD3, SETD2, SETD4, SF3B1, SFN, SGK1, SGK2, SGK3,
SH3BGR, SHH, SHPK, SIM2, SIN3B, SIPA1L1, SIPA1L2, SIRT1, SIRT2, SIRT3, SIRT5, SIRT6, SIRT7, SKI, SKOR1, SKOR2, SKP2, SLC13A2, SLC13A5, SLC2A10, SLC2A12, SLC2A13, SLC2A6, SLC2A8, SLC35E3,
SLC8A1, SLF1, SLIRP, SMARCA2, SMARCA4, SMARCB1, SMG1, SNRNP35, SNRNP70, SOD2, SOD3, SON, SOS1, SOS2, SP1, SPAG17, SPEN, SPMAP2, SPRY2, SPTBN4, SRC, SRCAP, SRF, SRP54, SRPK1,
SRPK2, SRPK3, SRRM1, SRSF1, SRSF10, SRSF12, SRSF3, SRSF4, SRSF5, SRSF6, SRSF7, SRSF9, SSH1, SSH2, SSH3, STAT3, STK32A, STK32B, STK32C, STK38, STK38L, STK40, STMN1, STT3A, STUB1,
STYX, STYXL1, STYXL2, SUB1, SUFU, SUMO1, SUMO2, SUMO3, SUMO4, SYMPK, SYNGAP1, SYNJ1, SYNJ2, SYNRG, TAB1, TAB2, TAF4, TBC1D15, TBC1D17, TBC1D21, TBC1D25, TBCA, TBCK, TCF7, TCF7L1,
TCF7L2, TECR, TESK1, TFE3, TFEC, TFPI, TG, THAP11, THOC1, TIA1, TIAL1, TIGD2, TLE1, TLE3, TLE4, TLE5, TMEM11, TMEM205, TMEM91, TNFRSF1A, TNKS, TNKS2, TNNI3K, TNS1, TNS2,
TNS3, TNS4, TOLLIP, TOM1, TOM1L2, TP53, TPM1, TPM2, TPM3, TPM4, TPR, TPTE, TPTE2, TRA2A, TRA2B, TRADD, TREH, TRIM23, TRIP12, TRNAU1AP, TROAP, TRRAP, TTC3, TTC9B, TUBA1A,
TUBA1B, TUBA1C, TUBA3C, TUBA3D, TUBA3E, TUBA4A, TUBA8, TUBB, TUBB1, TUBB2A, TUBB2B, TUBB4A, TUBB4B, TUBB6, TUBB8, TUBB8B, TUBE1, TXK, TYK2, UBE2I, UBR5, UCK1, UCP2, UCP3, UFL1,
UFSP1, UFSP2, UQCR10, URI1, USF2, USP11, USP18, USP24, USP25, USP28, USP34, USP35, USP36, USP40, USP41P, USP47, USP48, USP7, USP9X, VCX, VCX2, VCX3A, VCX3B, VPS11, VPS26C,
VPS29, VPS39, VPS51, VRK2, WAC, WDR13, WDR27, WDR38, WDR4, WDR49, WDR5, WDR59, WDR5B, WDR6, WDR73, WDR88, WDR90, WDTC1, WEE1, WEE2, WNT1, WRN, WSB1, WSB2, XPO1,
YAP1, YPEL5, YWHAB, YWHAE, YWHAG, YWHAH, YWHAQ, YWHAZ, YY1, YY2, ZBED1, ZBTB21, ZBTB22, ZCRB1, ZNF358, ZNF492, ZNF516, ZNF524, ZNF546, ZNF618, ZNF628, ZNF653, ZNF768, ZNF780A, ZNF780B,
ZNF865
